Organism: Mus musculus
Source: CellMarker 2.0
Tissue: Epithelium
Condition: normal

Marker genes (1):
- Slc4a1 (solute carrier family 4 (anion exchanger), member 1): review (PMID 31253652)

Cell type: Type A intercalated cell (Type A IC), Epithelium
Cell Ontology: CL:0005011
Papers: Renal-Tubule Epithelial Cell Nomenclature for Single-Cell RNA-Sequencing Studies. Journal of the American Society of Nephrology : JASN 2019 (PMID 31253652)
